Gene list: FRACTURES (PAEDIATRIC)
Species: Homo sapiens
Database: Enrichr library GWAS Catalog 2025
Set type: genes mapped to variants associated with a trait
Resource: https://www.ebi.ac.uk/gwas

Genes (11):
- COL15A1 (collagen type XV alpha 1 chain)
- LRRN1 (leucine rich repeat neuronal 1)
- NSMCE2 (NSE2 SUMO ligase component of SMC5/6 complex)
- PLXNA4 (plexin A4)
- PROSER2 (proline and serine rich 2)
- SETMAR (SET and mariner transposase domain methyltransferase)
- SOX9 (SRY-box transcription factor 9)
- SUMF1 (sulfatase modifying factor 1)
- TGFBR1 (transforming growth factor beta receptor 1)
- TRIB1 (tribbles pseudokinase 1)
- VRK1 (VRK serine/threonine kinase 1)
